# Glaucoma, Open-Angle

Organism: Homo sapiens
Source: Enrichr library DisGeNET
Set type: genes associated with a disease
Resource: https://www.disgenet.org

Genes (68):
ATXN2, TAP2, CD5L, CAV1, GSTM1, CD69, FASLG, EFEMP1, FOXC1, ACE, MTHFR, PON1, TAP1, CDKN2B, CAV2, CYP1B1, GLC1C, OPTC, VAV3, LMX1B, MMP2, LINC02052, CDH1, ASB10, PTGFR,
ELN, TXNRD2, DNMT1, GLC1B, OPTN, TP53, ESR1, GLC3B, SERPINE1, OLFM2, OPA1, GMDS, WDR36, GSTT1, ESR2, LMO7, IL18, PTGS2, AGT, SIX6, CPNE1, CDKN1A, AFAP1, ABO, CDKN2B-AS1,
NRG2, TMCO1, APOE, GLC1I, ACKR1, MPP7, NTF4, EPO, RPS19, TBK1, ADRB2, PMM2, FAS, SIX1, FNDC3B, MYOC, LOXL1, ADRB1
